# PMC2949127__F3

Organism: Homo sapiens
Source: Harmonizome dataset PFOCR Pathway Figure Associations 2023
Set type: pathway

HMGB1 signaling events mediated by RAGE and TLR2/4 and therapeutic strategies for cerebral ischemia (Pathway Figure Optical Character Recognition, )

Genes (7):
- RAC1 (Rac family small GTPase 1)
- TRAF6 (TNF receptor associated factor 6)
- TLR2 (toll like receptor 2)
- MYD88 (MYD88 innate immune signal transduction adaptor)
- TLR4 (toll like receptor 4)
- CDC42 (cell division cycle 42)
- HMGB1 (high mobility group box 1)

Study: PMC2949127
Link: https://pfocr.wikipathways.org/figures/PMC2949127__F3.html
